Gene set: TG(18:1(9Z)/20:1(11Z)/20:4(5Z,8Z,11Z,14Z))[iso6]
Species: Homo sapiens
Database: Harmonizome dataset HMDB Metabolites of Enzymes
Link: http://www.hmdb.ca/metabolites/HMDB05458
Set type: metabolite
Association: protein-metabolite associations by manual literature curation
Measurement: association by literature curation

Genes (30):
- MTTP (microsomal triglyceride transfer protein)
- MGLL (monoglyceride lipase)
- GPAT3 (glycerol-3-phosphate acyltransferase 3)
- LIPG (lipase G, endothelial type)
- LIPC (lipase C, hepatic type)
- CPT1A (carnitine palmitoyltransferase 1A)
- DGAT1 (diacylglycerol O-acyltransferase 1)
- PNLIPRP1 (pancreatic lipase related protein 1)
- MOGAT3 (monoacylglycerol O-acyltransferase 3)
- LIPF (lipase F, gastric type)
- APOC2 (apolipoprotein C2)
- PNLIPRP3 (pancreatic lipase related protein 3)
- DGAT2 (diacylglycerol O-acyltransferase 2)
- CPT2 (carnitine palmitoyltransferase 2)
- CES1 (carboxylesterase 1)
- MOGAT1 (monoacylglycerol O-acyltransferase 1)
- CPT1B (carnitine palmitoyltransferase 1B)
- PNLIP (pancreatic lipase)
- LIPE (lipase E, hormone sensitive type)
- PNPLA4 (patatin like domain 4, phospholipase and triacylglycerol lipase)
- PNPLA3 (patatin like domain 3, 1-acylglycerol-3-phosphate O-acyltransferase)
- PLIN4 (perilipin 4)
- PNLIPRP2 (pancreatic lipase related protein 2 (gene/pseudogene))
- CEL (carboxyl ester lipase)
- MOGAT2 (monoacylglycerol O-acyltransferase 2)
- P4HB (prolyl 4-hydroxylase subunit beta)
- PNPLA2 (patatin like domain 2, triacylglycerol lipase)
- LPL (lipoprotein lipase)
- PLB1 (phospholipase B1)
- LIPA (lipase A, lysosomal acid type)
